Organism: Homo sapiens
Source: Harmonizome dataset GDSC Cell Line Gene Expression Profiles
Set type: cell line
Association: gene-cell line associations by differential expression of gene across cell lines
Measurement: gene expression by microarray

High expression (808):
CXCR3, CSK, GRHPR, ESS2, TBX21, RECQL5, HDAC1, PPP6R1, TK1, SHCBP1, EPS15L1, CHIT1, SSX5, ORC6, MRTFA, CELA2A, MRPL4, ZBTB7B, HNRNPA3P1, GINS3, NUFIP1, KRT76, SOX14, SUZ12, H2BC15,
ARHGAP25, TSPOAP1, CLSPN, SIGLEC8, XAB2, IFNA8, POU2F2, OR10H2, MYO7B, GRB2, MAG, IRF8, PSME3, BMP15, PHKG2, ZPBP, ACTR3, WEE1, DBF4B, SRA1, TERF2, HNRNPL, CTDP1, TCL6, TNF,
CTRB2, PYY, GPR37L1, ZNF335, CDKL5, ADAM5, ACD, VHL, TOP3B, TOB2, PPEF2, INHBC, GPR25, PPP1R2C, NFATC2IP, MAPK4, NCOA3, TARDBP, ABCA7, ITGAL, CYTH1, LIMD2, IL12RB1, MCM5, ELL,
TCL1B, SCGB1D1, BRSK2, SLC6A5, MAS1, RANBP3, HIVEP3, LBX1, CSN2, CRYBB1, OTOF, TBKBP1, IGLJ3, DRP2, GJA8, MTOR, TREX2, MC2R, NOC4L, THAP11, CXCR5, PLCG2, SUMO2, TTF2, EXOSC1,
DCTPP1, ACSBG2, EDC4, PPP6C, FUT5, KRT36, ATXN3L, PPARA, MTA2, MCF2, GP9, SNAPC4, MYBL2, NCR3, RRP1, CHMP1A, BCL6, SNRPA, LTB, DNMT1, CLCNKB, SLC22A1, ADAM7, F11, GALR1,
APOC4, CBFB, UCP3, OAZ1, SIPA1L3, DDX19A, HPSE2, ZNF207, CENPM, DYRK1B, CEACAM3, VASP, ADPRH, CHRNB3, LBR, POLD1, CSHL1, PRDM11, H3-4, GPR68, ADGRB1, TRERF1, RBM17, RNF2, SYMPK,
ALPI, MTHFR, IGLC1, SUPT5H, TRPC7, SEC14L4, LINS1, PLA2G1B, BTG2, VAMP1, LTB4R2, PRDM8, GTPBP3, ZC3H7B, ANGPTL7, LARP1, ZWINT, MLLT1, ACTB, GJA4, SLC22A8, ARL17A, SEPTIN9, ALOXE3, SLC34A1,
ZNF592, MEF2B, GZMM, LIPE, UTF1, DHX8, MED25, EWSR1, ADRA1A, RPL3L, CSNK2A2, CHRNA4, SULT1A3, TRPC2, CLEC10A, PCDHGA11, ZNF8, HPR, MOBP, TCF25, WAS, TTC22, IL21, EHD1, CCDC40,
CNOT1, MEPE, MAP4K1, PPP1R16B, NACA2, HTT, PBOV1, DUS2, GKN1, ADGRE3, GPR137, ACOXL, GUCY2F, ADCY10, PTBP1, GPR45, USP7, PCDHB17P, NOMO3, FGF23, BCL11A, CHAD, MAP2K6, HTR3A, GYPB,
DNAI7, ZNF674, PIDD1, SF3B3, GRIN1, SET, SAFB2, GGCX, CD83, MYO9B, SRRT, COTL1, S1PR2, MYOM1, GZMK, PPM1F, H1-6, SMARCD2, H2BC14, IRF2BP1, CCL19, BLK, ARHGDIA, KIAA0509, SLC22A2,
CBFA2T3, IL19, TGS1, ZNF512B, GPR135, CA4, RCVRN, POMC, H2AX, AQP7, EXOSC2, CFL1, E4F1, GLRA3, ESPL1, NOVA2, NUP62, DNASE1L2, SMARCD1, RANBP10, ZNF442, CCKAR, CCNF, DUS1L, CNN2,
INS, MMP26, NCAPH2, POLR2E, RFTN1, ITSN2, PRKCG, SHBG, OMD, MAST3, PDCL, GPR75, PRB4, PRAMEF10, MORN1, KARS1, FAM53B, KIAA0894, KPNB1, APOL5, HS6ST1, IFNA6, BEST2, VNN2, AIRE,
FAM120C, PLA2G2E, MAP4K2, HSPB6, ARPC5L, G6PC1, RHBDD3, SFTPC, KLF12, MYL11, CCL11, CHRND, SLC22A11, UPF1, CEP131, ELOA, HNRNPD, MARK2, HDAC7, KLF1, ZSCAN5A, PSKH1, TAF1C, SLC25A22, RPL27A,
ANGPT4, FYN, DUT, MICB, SPIB, SP140, SNRPA1, LPXN, KLHL26, SERPINB9, PASK, TIGD6, OGFOD1, GUCA1B, SPAG8, SLC22A13, VPS4A, GAR1, PCDHGA10, PIAS4, VAV2, ZNF668, TELO2, GYPA, GZMH,
CCDC86, IGFALS, JMJD4, RPL27, CYLC1, SOX5, RAD51, CSRP3, PARP11, TSPY1, ARHGAP45, KMT2D, CORO1A, RGCC, DAPP1, INPP5D, LPAR2, FARSA, GTSE1, KHDRBS2, PTPRCAP, GCNT2, MYL7, ALPK1, CMTM8,
GMIP, RBBP5, IGHG1, DNAJB2, SWAP70, HAMP, KLRK1, CSH1, PKD2L1, P2RX5, COL10A1, GABRQ, CLEC4A, CLEC16A, ETV2, SLC11A1, CMA1, EHD3, TBX10, VRK3, EXOC6B, ULK4, RGS13, H2BC11, GGA2,
TYK2, MTHFSD, FCHSD2, SUV39H1, PMCH, MED31, PPP4C, DDX42, PTPRS, TCF3, PEX16, CD1C, CACNB1, GCNT4, CCDC69, SF3A2, TNS4, ADARB2, HSD3B2, PPRC1, H4C2, INSRR, HAPLN2, CABP2, DSPP,
ZNF142, MYH15, PRSS50, CLDN17, CMKLR1, PRKRIP1, RPL23A, CA1, POLR1G, DNASE1L3, SYNGR2, NBEAL2, MIA2, SIGLEC5, H2AC14, PYY2, KITLG, SRM, TFDP1, PDE6C, SERPINI2, CNR2, S100G, ZBTB14, PTTG3P,
ACLY, FRS2, PTGES2, PA2G4, YJU2, ADH1B, EIF4ENIF1, FCRL2, DOC2B, KLK14, RALGPS2, BMPER, BTRC, RPS20, ZNF574, COX4I1, COX5A, CCT8, SOX30, SNX11, SEMA4A, PKLR, CARM1, PSPC1, FBXW12,
WDTC1, IL10, SAA3P, BLTP2, PPP6R2, SPHK2, CCL1, TNNC2, INTS6, SLURP1, SOD1, ELL3, TLK2, FASN, NDE1, TEX13B, TLR8, UBA1, CSNK1D, CD160, GHSR, PADI4, FLJ20712, SEPHS2, PKMYT1,
PGGT1B, RPL19, VSX1, SNRPG, MGC2889, CEBPE, CAPZB, ADAMTS8, RPL37A, ZNF507, LILRA4, IGL, TNPO2, WNT8B, STARD7, CENPT, IFNA2, NFATC4, HAUS2, XRCC3, PNLIP, STAB2, WDR43, RASGRF1, AKAP8,
DRD1, SFRP5, PSMB3, GSPT1, RIC3, CRLF3, CCL27, RAB8A, KIF25, CNMD, YWHAB, SLC35E1, PDZD7, USP36, KIR2DS4, HHCM, JAK3, MAZ, ABCA6, CD84, ZDHHC14, RAB8B, PODNL1, CD180, PCDH11X,
GRIN2C, HDAC3, FDFT1, IQCB1, TRPV1, SNRNP70, ZNF471, KLHDC4, CD79A, HAUS5, ELAVL1, IL17B, GPR50, ADAM3A, CDC45, GRK6, CLCN1, ATL2, REG1A, MTMR10, BCAN, SPOCK3, PVRIG, CD8B, NUP85,
FAM53C, VEGFB, DUSP21, U2AF2, SMR3B, RHBG, CNGB3, ZNF212, MLX, ANP32A, SLC35F5, THPO, AFF2, APBA1, NCR2, RHOT2, CIITA, INPP5B, SLC5A2, POU2F1, ARPC2, GGA3, WDR62, ANKMY1, ELF4,
URB2, PSMD3, CIC, CYP2F1, SIRT7, DAXX, H3C3, ZBTB7C, NAT8, NFATC1, TTTY1, RPL13, SLC2A2, MYH7, STAT6, RAPSN, SLC28A1, ST8SIA3, NEUROG2, FGF16, TPSD1, PPP2R5D, NDST2, L2HGDH, KIR2DS2,
SELL, FKBP8, ATP5MC1, DCUN1D2, APOA1, RAD54L2, NOX1, H3C11, CD19, GPR12, RASSF2, ACTG1, THOC6, NGF, HLA-DMA, IRF2, COL19A1, BIRC5, MTMR12, GUCY1B2, CHAF1A, ABO, HSPA14, ADCY8, RTEL1,
RBBP9, CCNT1, SLC28A2, IL10RA, TUBD1, CELF1, GCDH, MAST2, GH1, ARHGEF26, GNGT2, KDM8, RS1, AGRP, SIT1, EIPR1, FNDC8, MYH6, HNRNPUL1, DPEP3, MYL1, MAPKAPK2, RBM38, HERC3, HLA-DPA1,
SNTG1, TRPC5, STAT3, LIG1, HMGA1, TESPA1, RSPH6A, GOSR1, LAX1, TCL1A, PFKFB3, ITGB7, OGFR, SLC14A2, HPS1, TSHR, HLA-DMB, KDM4B, CD79B, RPL39, ESR2, TACR1, NMUR1, CDKL1, STAG3,
TRIM28, HNRNPR, IFT140, FBXL8, ZNF500, LTB4R, NPY6RP, PLA2G2D, DDX3X, GHRHR, DNAJC8, KCNK7, GTF3C1, COL8A2, ANKRD40, H2AZ1, PTPN18, FANCA, MAP3K8, ALOX12B, MKNK2, SFT2D2, CORO7, CDON, WWP2,
SPIDR, EPB41, MRPS31, RPIA, P2RY13, NOL6, LTA, CACNB4, DUOX2, COPS7B, CIAPIN1, RPS16, GNB1L, SMARCB1, ALOX12, FAU, LSS, RBM14, ZNF611, IL21R, RAB11B, SPEN, PRR11, FRS3, RRM2,
UBIAD1, TAS2R8, SHH, SNRPF, SCAND2P, ST8SIA2, H1-5, GRIK3, MVK, ARFGAP2, PPP1R10, EED, ANKRD2, IGLC2, GFI1B, SPI1, MCM4, PRAMEF5, SP110, RFPL1, MARCHF1, PVALB, INTS5, QTRT2, KLKB1,
MASP2, RFPL2, MS4A2, TMUB2, POU2AF1, UGT2B4, LUC7L3, VPS50, RFX2, RAB35, CALR, TROAP, PRPF19, GINS2, STIL, MYD88, ZNF528, CDHR5, ZG16, CD37, CD244, WRNIP1, SYK, FUT9, PGS1,
HNRNPK, FOXD3, ASF1B, ZNF324, TRIM26, FEN1, GLRA2, CEACAM8

Low expression (261):
RB1CC1, FBXL4, MICU1, CLOCK, ADAM9, HBP1, TVP23B, FNDC3B, FEM1C, EXOC1, GATAD1, ST7L, TRPC4AP, WDR5B, RHEB, BCL2L13, DMXL2, NDUFB5, ANKS1A, GORASP1, SLC17A5, YIPF4, UBE2K, AUH, GLT8D1,
XPO4, ZNF318, CTNS, TMEM43, EEF1AKMT3, MXI1, CORO1C, RTN4, TMED10, GOLGA5, PTTG1IP, ANKRA2, SERINC3, PSEN1, TOR1AIP1, RFC1, DNAJB4, APPL2, PPCS, DIP, TARS1, PCYT1A, NIPSNAP2, LAPTM4A, BBS1,
EMC6, RALB, NFE2L2, RNF41, MIA3, ZSCAN32, SMG1, ARPC1A, IFT88, KATNIP, SPG11, SLC41A3, SLC38A2, CALM2, USP46, NCOA6, VPS54, CUL7, SAV1, ZMIZ1, CHMP3, RNF139, IFNGR2, RAB28, DET1,
MORC3, SLC39A7, MTX2, ARHGAP5, KLHDC2, VPS26A, TMOD3, PKP4, CRELD1, OSGIN2, PEX7, HSP90B1, PXN, GAA, DCAF10, PIGF, VAMP3, P4HA2, VEGFA, CDKN1B, UBE2D4, ZNF322P1, NR1D2, GALNT10, DOLK,
MSH2, SLC35E2A, RNF141, FMR1, TTC19, RASA1, PSMD8, KIAA0232, IGF1R, PDSS2, CNOT6, AP3B1, ARF4, CCT6B, MCFD2, MGST3, IL1B, NGRN, EXTL3, GNS, KIF1B, DLG5, OTUD3, CEP63, TBC1D19,
SDF4, PSMD10, GPATCH2, AMT, SH3BP2, CLDND1, TEX2, MSRB2, EIF4B, CCDC9, PIGP, PIGK, KLHL27, MANBA, DUSP6, SLC33A1, INPP1, CRTAP, SYNJ2, VPS37C, USP33, CUEDC2, BAHD1, ZC3H14, CNIH4,
STK16, RNF11, MBIP, SPAG7, MINDY2, UGP2, CEBPB, RIDA, MAP3K5, FTH1, LGMN, DALRD3, STXBP1, XBP1, CSNK1G3, MAP4K3, VPS33A, RAB22A, SLC30A9, DSTN, THBS3, SGMS1, PSAP, CHST12, IARS2,
PFDN1, MRPL15, TFG, ATP6V1C1, ITFG1, CRTC3, SPTBN1, CNBP, THOC7, ACVR2A, TMEM45A, TMEM33, BAG2, ARL4A, SUB1, COQ6, IFNAR1, SMOX, TMEM115, DCTN6, CHAF1B, TTC3, CUL1, TRAK2, EMC2,
CHPF, SERINC1, POLI, DNAJC1, MARCHF6, TOMM20, NDUFS4, ERGIC3, ATRN, P2RX4, TTC23, CCSER2, ECHDC1, ATG7, FHIP2B, SCFD1, TPM1, MOSPD1, JUN, PAFAH1B1, INPP5A, GGT1, GDAP2, PGRMC1, SARS1,
CTSD, WDFY3, HCFC2, TMEM59, RRAGA, SEL1L, MLYCD, AVPI1, VPS37B, KIFBP, AVL9, RYK, DARS2, YIPF5, SNAPC2, LRIG2, SESN1, ZMYND11, XPOT, SSR3, DYNLT1, CEBPZ, NXN, CALU, R3HDM2,
NCKAP1, APOOL, RC3H2, AMOTL2, PPA2, CPD, SNX9, ARHGAP29, FOXO3, PSD3, BRD3

Set: WSU-NHL
